branched-chain amino acid catabolic process
Pseudomonas aeruginosa PAO1, Gene Ontology annotations

The chemical reactions and pathways resulting in the breakdown of amino acids containing a branched carbon skeleton, comprising isoleucine, leucine and valine.

Identifier: GO:0009083
Synonyms: branched chain family amino acid breakdown; branched chain family amino acid catabolic process; branched chain family amino acid catabolism; branched chain family amino acid degradation
Parent terms: is a amino acid catabolic process; is a branched-chain amino acid metabolic process; is a carboxylic acid catabolic process
Child terms with annotated genes: L-leucine catabolic process (6); L-valine catabolic process (5)
Aspect: biological process
Evidence codes: IBA biological aspect of ancestor

Genes annotated directly (3):
- PA3416 (pyruvate dehydrogenase E1 component subunit beta): involved in, IBA
- bkdA2 (2-oxoisovalerate dehydrogenase subunit beta): involved in, IBA
- bkdA1 (2-oxoisovalerate dehydrogenase subunit alpha): involved in, IBA

Further genes annotated to more specific terms (11):
liuA, liuB, liuC, liuD, liuE, mmsA, mmsB, PA0130, PA0744, PA0747, PA2355
